Set: hsa-miR-548aa
Species: Homo sapiens
Database: Harmonizome dataset TargetScan Predicted Nonconserved microRNA Targets
Link: http://www.targetscan.org/cgi-bin/targetscan/vert_70/targetscan.cgi?mirg=hsa-miR-548aa
Set type: microRNA
Association: target gene-microRNA associations predicted using nonconserved miRNA seed sequences
Measurement: association by computational motif search

Genes (756):
ZNF286B, FAM171B, MYOT, SGO2, COL4A2, AGTR2, RBM46, CITED2, DISC1, STMND1, PAWR, TRMT10A, ZNF700, ZFAND1, ZNF286A, PMS2, ZNF764, MOB1A, NFKBIZ, SMARCE1, EID2, MAP4K3, ZNF438, KLHL20, RPS6KA2,
MSANTD3, C11orf58, ZNF44, SLC9D1, STARD4, TBCEL, TRPC3, GNL3L, FSTL1, TNFRSF11B, HTATSF1, C5orf24, NGLY1, ZMYM5, POC5, MTERF4, RAI2, CMPK2, MCOLN3, C5orf63, SYNJ2BP-COX16, NKAPL, UBE2D2, COX16, PNRC2,
KBTBD4, NEGR1, OSMR, CAND1, SLC26A7, ESRRA, GABPA, ARMH4, ATM, SPATA31A6, SBDS, RNF169, ZNF396, BIRC5, KIF1B, SRPK2, ERCC6, IL1RAP, TBC1D23, CCR1, SAMD13, LIMS1, CHUK, UBR2, PPP1R14C,
SLC25A2, GEMIN5, GLT8D1, EPPK1, DUSP4, ABHD17C, IL6, GALK2, XPOT, ACBD3, AREG, CTTN, CGN, ADGRF3, C18orf54, SPATA31A7, MSL3, OGA, ZNF626, DOCK6, CHRM3, GART, LRRC37B, TP53TG3C, PAQR5,
ZNF217, IKZF3, ELN, NSUN3, VCF2, CTCFL, CLLU1-AS1, RMI1, LARP4, CR2, MMP12, POLR3GL, SPATA31A1, INPP5A, CCT6A, ZNF614, BRMS1L, TMED10, RASD1, HDGFL2, TMPRSS5, TIPARP, LSM11, C1QTNF9, TRIO,
SNRK, PRR11, CDH23, SPATA31A5, NUDT10, FSIP2, TICRR, RUNDC3B, POLR2D, SPATA31A3, SVOPL, KRT10-AS1, EPHA5, L2HGDH, EIF1AX, NUP62CL, SIRPG, RIOK1, DDHD2, CX3CR1, HDAC8, PLP1, MAP3K20, SGK1, KIFC1,
PRPF18, NEK2, MLLT3, CFAP57, INTS6, CCL28, ITPRID2, ZFAND5, CLDN8, SEMA3C, SETD3, XIAP, PMS1, OGG1, POT1, IER3IP1, NRIP3, CNTLN, SNX7, HOMER2, TBC1D30, PSMA1, ADGRG2, RNF146, LOC100507462,
IQGAP2, TBXA2R, ZCCHC7, PKN2, DEFB132, CNOT4, KRTAP3-2, PARP12, BTLA, POLR1A, KRR1, TNRC18, RCAN1, FOXN2, VPS13A, HPSE, ANKUB1, POGZ, PI4K2B, GZMK, RIGI, DDX5, IFT70B, ACYP1, PAK1IP1,
SNX10, RGMB, SLC68A1, BIN2, ACTB, RUNX2, CCDC121, ICE2, ZNF706, MBNL1, COQ7, PRDM4, SOX17, DTNA, ZNF468, MDM2, OLFM3, SNX2, BMS1, KIAA1586, AJUBA, EBPL, SLC36A3, NF1, CENPK,
P4HA3, CREBRF, PCDHB7, CFAP69, MYF6, GNA11, CLCN3, CCDC68, MRPL22, NPM1, TOP2A, DOK6, SAR1B, PSIP1, TMEM63B, TESMIN, RIC1, CES5A, WTAP, TKFC, ARHGAP32, MCM9, WDR89, RPS27A, LECT2,
KLHL26, KLF11, EFHB, SNX14, DHX33, OSGEP, ZNF160, STOML2, CCDC127, URB1, RGPD1, CDH6, TMSB15B, C1orf52, SPOCK2, SELENOT, RETSAT, ZMAT1, DIS3L2, XAGE1B, MAEA, NEIL1, UBQLN4, DDX6, STOM,
CEBPG, CERS2, EEPD1, CDH12, SCN9A, FANCM, F2R, KLHDC2, HOOK3, RNFT1, HOXA7, KBTBD7, PCSK5, ZNF490, PAQR3, EED, GLYATL3, ZNF81, LIMCH1, UGDH, COL14A1, ATRX, ABCA5, ARHGEF25, RPS27L,
NRK, C9orf152, SMTNL1, SCLY, CALCRL, SUPT3H, PDGFC, CACYBP, YIF1B, SGCZ, FAM222B, C12orf60, SIMC1, TP53BP1, ALG10B, LMNB1, NAALADL2, PABIR1, SLC39A13, TP53BP2, RHOA, HYCC1, GP1BA, EDIL3, PARP11,
TMEM33, ST6GAL2, MB, RP2, SPAG17, RINT1, EYS, RAB33B, SHTN1, ALG10, WDR33, ARPC1A, HMGB2, ZNF830, WNT5A, EMP2, RSPH4A, VASP, NCBP1, NUAK1, MS4A7, NELL1, ZNF529, AGFG1, LRP2,
BMP1, ARFIP1, DPH5, IKZF5, GCFC2, SPAM1, DAB2, MYO1B, TAX1BP1, KIAA0586, IGFBP7, TP53RK, RUMY4, DNAH12, FKTN, TACC1, CXCL6, NCBP2, VPS29, ZNF547, RB1CC1, KATNBL1, HOXD1, SLC30A6, PCDHB10,
WWP1, GIGYF1, TMEM123, UPB1, TMEM161B, AKT1, TCP11L2, CCNB1, CCNB2, IQCK, THUMPD3, ITGB1, HCN1, SLC10A7, SMTN, CCDC102B, ARMC2, CFAP52, DNPEP, FAM107B, ZNF680, ADAM28, MTM1, CBR4, BPTF,
INPP4A, BTBD10, NLGN3, NCKAP1, PTPRZ1, ALG6, CALHM4, SLC5A3, L3MBTL1, THBS1, ANKEF1, GALNT4, MYB, SPINT2, ERO1B, MGARP, UGT8, TNFSF11, TLR2, WDR44, GLE1, P3H1, TSC22D2, XKR4, NDUFB4,
CDK1, SLC25A16, CISD1, VPS16, DMRTB1, UBAP2L, COL1A2, NIN, RCOR3, RFXAP, OCIAD1, MIER3, C6orf62, MSH4, ACER2, C1RL, TMEM100, LARP1B, GASK1B, TMEM106B, MAMLD1, SP100, SBSPON, ZNF675, SPCS2,
FMNL3, BMPR1A, SETD9, ARHGAP42, CDK17, FHIP1A, ERAP2, OSBPL11, FAM169A, CCNI2, CCDC34, PNPLA3, BDH1, AGPAT3, EIF1, CCDC102A, DNAH10, ZNF25, SDR16C5, SPATA6L, DCP1A, TTC7B, POC1B-GALNT4, RPS6KA6, ATP5MG,
PRDM13, COIL, TRIM6, UFM1, THUMPD1, AGTPBP1, UBE2D1, FAM193B, UNC5D, ARG2, PLGRKT, SP3, PDE5A, SDHAF3, PCDH15, MAGEB18, CLVS2, NIPSNAP3A, FBN2, PLG, LRRC47, CFL2, TMEM131, GPR75, RSL24D1,
BARX2, PSMD10, UBR5, RPS20, MOB4, APBA1, SEPHS1, BAG3, MED18, HSPE1-MOB4, COPS9, LRRC8C, BIRC6, LRRC2, SYT10, TRAPPC13, HTATIP2, SPIRE1, ZNF189, TMEM38B, SOST, ACADM, HOXD8, RPE, EGLN1,
CIPC, SLC27A1, SIKE1, SLC15A5, BCAT1, MRPL44, BBS12, HS2ST1, NIPA2, TRMT5, ERCC6L2, PLCB1, ZBTB21, TMEM225, RIN2, MALL, TFAP4, HECA, APH1A, PCMTD1, VAT1L, CYP51A1, TTC28, MRPS17, TRIT1,
LSM5, PAPOLA, ZSWIM1, ERI1, NGRN, LIN9, PIGM, TRMT11, TAPT1, BCKDHB, CDK7, LRRN1, EMILIN1, CAMK2D, MARCHF1, GTF3C1, HIPK2, CCDC191, PHF5A, ELMOD2, CHN1, TCF7L1, TMT1A, FXYD7, TAMALIN,
TP53TG3, TP53TG3B, SUSD4, PLPP2, MYCT1, HSPA14, ZBTB38, EXTL2, CT55, MPZ, DPYD, PREPL, PDE8A, ZNF215, TMEM158, AK9, ACTG1, TMPO, WWC2, PTK2, AKAP11, TULP3, PGPEP1L, ZNF28, SMARCC1,
COX18, JARID2, FUT5, IFT38, BEND4, TNFAIP1, DLG1, TGFBR2, TERF1, ANGPTL7, PPP1R3C, HOXB7, SLC25A26, ZNF648, ARMC8, IL17D, CEP170, RARRES1, CHURC1-FNTB, CCDC71L, DDX17, ZBTB24, INTS7, FZD6, SETBP1,
ZFAND6, ZFP1, ZBBX, SLC25A17, CCL7, FAM111A, ZFP28, LINC02860, LNP1, CEP112, ZNF595, PIR, CDK20, PJA1, DCUN1D2, MED20, ITGB4, FNTB, RAD54B, NBN, FBXO9, NSD3, SEPTIN2, PCDHB8, ROR1,
RCC1L, TENT5A, CYBB, WDR45B, AFG1L, AUP1, CTXN2, GAN, RNF186, MED1, B4GALT1, PMP2, RIOX2, USO1, CXCL10, TRPC1, PTPN2, CLDN18, YTHDC2, SIAH1, SND1, PLEK, CALM3, SLITRK2, SPCS3,
CDAN1, BAMBI, ANO3, PPP1R12B, HOXD13, HUS1, MYO9B, TGFBR3, SDHB, ANKRA2, PPID, BRWD1, SMARCA1, MED14, EEF1A1, ARF4, HMCN1, RAP2B, SRRM1, HNRNPA3, GPBP1, AGA, KAZN, CCN3, TCF20,
PLEKHA1, PPM1B, STXBP4, KANSL2, MELK, AIPL1, DPY19L1, ZNF804A, TMEM175, RNF207, GULP1, BPI, MOXD1, FANCA, ADAT2, FAM8A1, PSMB1, C5orf22, COG6, ARHGEF12, YPEL5, QSOX2, FERMT1, TAFA4, CGGBP1,
NDFIP1, C14orf39, ARHGEF7, DCAF6, LARS2, RUBCNL, PDCD7, SSBP4, TNFRSF10D, ITPR1, STEAP4, GSKIP, KAT2B, MFF, CLASRP, NEK4, VRTN, SGMS2, SCARF1, SIAH2, ZMYM2, PSME3, S1PR1, IL25, PTGS1,
AEBP2, NASP, PPP2R2C, COL4A1, TM2D1, ASAP2
